spliceosomal tri-snRNP complex
Candida albicans SC5314, Gene Ontology annotations

A spliceosomal snRNP complex that is formed by the association of the U4/U6 (or U4atac/U6atac) snRNP with the U5 snRNP.

Identifier: GO:0097526
Parent terms: is a spliceosomal snRNP complex
Child terms with annotated genes: U4/U6 x U5 tri-snRNP complex (20)
Aspect: cellular component
Evidence codes: IBA biological aspect of ancestor

Genes annotated directly: part of, IBA (6):
LSM4, SMX2, SMD1, LSM7, CAALFM_C206650CA, SMD3

Further genes annotated to more specific terms (20):
C4_06180C_A, CAALFM_C112670CA, CAALFM_C202300WA, CAALFM_C500920WA, CAALFM_C502810WA, CR_00500C_A, LSM5, LSM6, PRP18, PRP3, PRP4, SMB1, SMD2, SME1, SMX4, SNP3, SNR6, SNU114, SNU13, SNU66
